# TBX6 (T-box transcription factor 6)

Organism: Homo sapiens
Source: ChEA3 tissue library, pancreas
Content: genes co-expressed with the factor in samples of this tissue

Co-expressed genes (300):
LPCAT4, CBLC, BCAS1, PTK6, RASSF7, SH2D3A, VSIG2, KLK4, VSIG1, CDHR5, TMPRSS4, CDK18, SLC67A1, VILL, PML, ELMO3, CNKSR1, GSDMB, SSH3, FUT6, CTDSP1, PNPLA2, ACBD4, MUC3A, GRK2,
RDH13, PROSER3, DNM2, IRF7, MST1R, RP11-400G3.5, GALE, ARHGAP27, RECQL5, MUC5AC, MNMIP1, GDPD3, MGLL, PSCA, LMNTD2, FER1L4, TRIP10, SYTL1, RRN3P3, LIME1, B3GNT6, DHRS1, CAPN5, SHROOM1, KCNK6,
FUT3, POLD4, ARRDC1, SACK1E, PLK3, HSH2D, MAPK3, MYO15B, PLEKHM1P1, GALNT6, NR1I2, KMT5C, D2HGDH, TLCD2, PRSS22, POLM, ANO7, ZNF526, TRADD, SULT1C2, KCP, SMPD3, RHBDF2, IGSF9, KCNN4,
RIPK3, CLIC3, PNKD, MUC1, TMEM44, RNPEPL1, CCDC24, CREB3L1, OSBPL7, SIRT7, CAPN9, MRI1, RAB40C, CABP4, FA2H, ANKS3, PSD4, ERN2, ZGPAT, TRIM7, FBXL8, POU5F1, PHKG2, UBALD1, EXD3,
DENND6B, EFNB1, ANKRD13D, ALDH3B1, IRF3, ZBTB7A, PPP1R13L, ARHGEF16, CAPN10, C6orf132, ENTPD2, IRF9, TRIM47, LCAT, CIAO3, INF2, UNC13D, SRC, EPS8L1, ASL, TRPM4, CRYBG2, LLGL2, RABEP2, AGAP9,
CYP2C9, RAPGEFL1, ARFGAP1, CDHR2, MIGA2, HLA-J, ECM1, ZNF500, SLC12A9, TNFSF13, SYMPK, TJP3, VPS9D1, SAMD10, CLTB, ELF3, ARFRP1, SLC27A1, TCIRG1, PPP1R16A, TMC4, SLC17A9, PFKL, RASAL1, TSLIG3C,
TFF1, PROM2, CLASRP, COG7, MLPH, TOP6BL, GSDMD, FAM3A, DTX2P1, ENTPD8, CRACR2B, PRKD2, AMN, RHOT2, PNKP, CACNB1, DNASE1, DGKA, ZNF205, PKP3, CORO2A, NEK8, SIGIRR, DTX2, RTEL1-TNFRSF6B,
STX4, CAPN8, PPP1R37, BCL3, FUT2, EPS8L2, C1orf159, CCDC142, OGFR, NFKB2, NOXA1, SPSB3, TRMT61A, E4F1, WDR90, STXBP2, PGGHG, MVP, DGLUCY, HLA-F, NBL1, FKBP4P1, EXOC3L4, JMJD7-PLA2G4B, MIB2,
ZNF785, ALS2CL, RP4-583P15.15, GRTP1, TMCO4, RGS12, LPIN3, DRD4, ABO, SPIRE2, TMEM184A, INTS11, PLEKHN1, PRICKLE3, NFATC4, WDR13, TMEM234, RNF207, RRAS, PHYHD1, APBA3, AC145212.2, BCL2L14, EFNA1, BICDL2,
LRRC56, AC007327.6, CLUHP3, SPDYE10, CEACAM1, TAFAZZIN, SHARPIN, SAP25, PHLDA3, ANKRD22, LZTS2, MNT, NAPRT, SCRN2, SGSM3, SLC8B1, TMC5, FZR1, MED25, SLC75A1, KLC4, SH3BP2, MLKL, CTSE, MICALL2,
SLC26A6, SERINC2, DNAJB13, ANKMY1, UPK3BL1, PHYKPL, CACNB3, SLX1A, AC093838.4, UBA7, MMP23B, ZNF276, VPS28, EML3, ANGPTL8, PLEKHH3, FXYD3, LGALS9, MROH1, MMEL1, UCKL1, PLPP2, TMPRSS3, STAP2, BRF1,
SEMA4A, HGS, AC141586.5, RPL36P16, TMEM198B, SPDYE3, HYAL1, PARP3, RHBDL2, AC073150.6, RARG, GTF2IRD1, DOCK6, TMEM259, IL2RG, OSBPL5, ZNF707, PRSS8, STAG3L3, PLEKHM1, TPSB2, PACS2, RP11-927P21.4, GATD1, RABL6
